Organism: Homo sapiens
Source: Rat Genome Database disease ontology annotations
Evidence codes: IAGP association of genotype and phenotype

Genes annotated directly (1):
- KRT10 (keratin 10): IAGP from OMIM; IAGP from ClinVar PMID:25741868

Disease: epidermolytic hyperkeratosis 2A
An epidermolytic hyperkeratosis that is characterized by blistering, keratoderma, and erythroderma that has material basis in heterozygous or homozygous mutation in the keratin-10 gene on chromosome 17q21.
Identifier: DOID:0061223
Synonyms: EHK2A; epidermolytic hyperkeratosis 2A, autosomal dominant
Parent terms: is a autosomal dominant disease; is a epidermolytic hyperkeratosis 2
